Organism: Rattus norvegicus
Source: miEAA, GO Annotations indirect mature

microRNAs (1):
rno-miR-181a-5p

microRNA set: lung saccule development (GO:0060430)
